Organism: Homo sapiens
Source: ChEA3 tissue library, prostate
Content: genes co-expressed with the factor in samples of this tissue

Co-expressed genes (300):
RP11-386I23.1, TMEM213, CHRM5, LRRC74B, CD3G, KCNA7, TTC34, SLC1A6, CFAP97D1, IL12RB1, IZUMO1, TMEM78, RP5-1000K24.2, SLC52A1, SLC24A4, RP11-44F14.1, CTCFL, RPH3A, RP11-454F8.2, AC010886.2, MEFV, YWHAQP5, CCDC30, IZUMO2, ATCAY,
CSF2RA, MORN3, MYO15A, TMEM266, TNIP3, CFAP221, AC008914.1, TCEANC2, MRPS17P1, LRRD1, EFCAB6, EFCAB5, UPB1, IDO2, OLA1P3, HNRNPA1P68, RHD, ZNF101, ZC3H12D, TRIM73, CACNG8, RP11-111M22.2, CTC-281F24.3, C12orf60, AL365202.1,
USHBP1, RP11-229P13.2, PDE6A, RP11-730A19.5, DELEC1, ZNF225, NIBAN3, ASPA, FBXW12, AP4S1, ZBTB8B, AJAP1, AP3B2, FADS6, OPRD1, NANOG, ZFP42, SAG, CROCCP3, SLC7A14, RGR, PRSS40A, GIPR, IARS2P1, ZNF200,
FOXL2NB, HCAR1, AC010287.1, DRC8, CRX, TM2D1, TMC2, NUGGC, PRDM7, IGFL4, ZNF843, CPT1C, NANOGP1, ASB4, RP11-2I17.1, PRORY, C5AR2, DDX50P1, HYKK, LRMDA, SHC4, KLHL6, SZT2, NOS1, NPAP1,
CYP4A22, TUT4, FLJ42102, CTB-159G17.3, HMGB3P9, RP5-1063M23.3, TIPE3, SEC14L5, KIF6, ACSBG1, ALG14, EVI5, ZNF670-ZNF695, BCL2L14, CFAP74, SCRG1, TNFRSF9, KIAA2012, OPRM1, KLF8, CYB5R5, ZBP1, MAP3K15, MAS1, CTD-2311M21.2,
SPATA6L, CNGB1, ADH4, DRAXIN, NECTIN4-AS1, ANXA13, ZNF321P, NR5A2, TCF23, AC000367.1, ZNF568, ASB18, SLFN12L, GALR1, RPL21P135, SPATA17, FGGY, RP11-624J6.2, ZNF347, OR7D2, SLC4A8, PANO1, AC007326.1, OTUD3, ZNF850,
ZNF713, GPR137C, RP11-484L7.2, RASGRP4, CCL28, VWA5B1, ODF2L, ZBTB8A, XKR4, SLC14A2, RNF125, FBXO42, MYOM3, CA5A, IGHVII-20-3, RP11-74M13.4, CD209, AGO3, BNIP3P37, AK9, PGBD4, ZNF835, AC156455.2, SANBR, AP002962.1,
SLC2A3P2, TTC16, CTD-2554C21.2, TMPRSS11B, P2RX5-TAX1BP3, RP11-275F13.3, ANGPTL7, AC005086.2, ZNF208, CLEC4E, RP11-201O14.1, ARL11, RP11-307A17.2, ITK, RP11-455G16.1, FBXO48, POU5F2, KIR3DX1, TMEM116, SFXN5, NMNAT1, GABPB2, RPS6P20, RAD51D, RP4-633I8.3,
GPR83, POC1B, IGSF5, ZNF826P, DNAI4, RP5-961K14.2, TMEM236, ZNF660, TEX35, STRC, RP11-201O14.2, PHACTR4, ACBD7, PCDHGA8, ANKS4B, RIPPLY3, AC004824.1, AC004824.2, POLN, TRMT9B, HINFP, AICDA, STPG1, USP33, PGAM1P5,
FPGT-TNNI3K, RGMA, FAM106A, DRC3, ZNF527, CCDC157, OTUD6A, RPS15AP6, TSLIG3C, CELA2A, INPP5B, S100PBP, SHANK1, PPP5D1P, MORN1, NOS2P3, C8orf34, SLC5A9, RPL5P4, GADL1, ABCB5, FBXO24, SCN3B, CTD-2542C24.2, TLCD3B,
UNC13C, ZNF250, GLIPR1L2, MKNK1, PATE4, CASP10, GSDMA, SPN, SPATA31C1, RNPC3, ABHD12B, GNRHR2, CPLX4, AL023806.1, CIMIP5, IYD, EPS15P1, GYG2P1, ZNF555, AC016712.1, ZNF611, CHST6, CYP27C1, PCDHA4, WDR31,
ACP7, C12orf76, L1TD1, TMEM105, SHE, SYT15, METTL21EP, RP1-134O19.3, EYS, ESRRG, ZNF382, CHP2, ZNF429, SULT1C5P, ZNF383, GPALPP1, GDAP2, RP11-58E21.1, RP5-994D16.11, NBPF3, C2orf92, MAN1C1, EIF2S2P5, ZNF439, MASP2

Transcription factor: LIN28A (lin-28 RNA binding posttranscriptional regulator A)
